Set: Optic atrophy 5
Species: Homo sapiens
Database: Enrichr library Rare Diseases AutoRIF Gene Lists
Set type: genes associated with a disease
Resource: https://amp.pharm.mssm.edu/geneshot/

Genes (140):
MTHFR, PARL, ERCC6, GFAP, TERT, RPGRIP1, AAAS, CASP3, REN, GALC, CIC, GAPDH, CYP7B1, C19orf12, EHHADH, NGF, RHO, NR2F1, MBP, APP, CBS, ABCA4, BNIP3, MT-ND6, BDNF,
FAU, NPHP1, VEGFA, ANTXR1, STAR, CRB1, LCA5, NBAS, TUBA1A, POLE, NF1, KIF1A, RAB3GAP1, NUCLEOLIN, BAX, GDAP1, AIPL1, PRKN, GLS, KY, SURF1, ERG, MMACHC, BAD, F2,
OPA1, IQCB1, ABR, PRPS1, MFN2, ATP1A3, EIF2B5, LRAT, DDC, FIS1, TP53, RPE65, MAP1LC3B, PINK1, CBLIF, OPA3, RAN, DNM1L, ABO, ACO2, FUS, SLC19A2, MME, MT-ND5, CBLC,
MTOR, FA2H, PTEN, SCD, RPE, ANG, SPG11, HP, MFN1, CA2, MT-ND4, NPS, EIF2B1, RPGR, HBA1, CA1, TNF, TFAM, CD4, EIF2B2, PPARGC1A, PDE6B, YME1L1, SRI, MT-ND1,
EIF2B4, PLP1, GSTM1, GUCY2D, NOS3, SPG7, MT-ATP6, C3, NQO1, SOD2, CRX, MFF, GAN, BCL2, ECD, PALM, HLA-B, PVR, WFS1, EIF2B3, HLA-DRB1, CHAT, NRL, HLA-DRB3, POMC,
MTPAP, POLR3A, SRD5A2, EPHX1, SRD5A3, COIL, CISD2, MGA, GJC2, GSTT1, MTRFR, CHM, MTR, PGC, NRF1
